Gene list: Electromyogram abnormal
Species: Homo sapiens
Database: Enrichr library DisGeNET
Set type: genes associated with a disease
Resource: https://www.disgenet.org

Genes (77):
GABRA3, MT-TS2, ALS2, COL12A1, ABCA1, COL7A1, KCNA1, MT-TS1, LGI4, ANO10, SMAD4, MT-TQ, FKRP, APOA1, MFN2, POMGNT1, CACNA1S, MT-ATP8, MT-ND5, LMNA, DMPK, MAFB, GNA11, MT-CO2, NR4A2,
OAT, RRM2B, LARGE1, MT-ND1, FRG1, MT-CO3, MT-TF, B3GALNT2, TRPV4, RYR1, GALC, CEP126, MT-ND4, MT-TH, SIGMAR1, YARS2, COL6A3, DMD, CNTNAP1, CPLANE1, ADCY6, CLCN1, COL6A1, MTM1, DUX4,
SMN1, FUS, FKTN, KCNE3, GMPPB, MT-CO1, MT-TL1, MT-TK, SCN4A, COL6A2, ASAH1, MT-ND6, POMT2, MT-TP, SMCHD1, HSPG2, SEPTIN9, CAV3, MT-TW, PUS1, SPG11, VPS13A, ELP1, KCNJ18, CASR,
POMT1, TRIM32
